# FAT10 activating enzyme activity

Organism: Danio rerio
Source: Gene Ontology annotations
Aspect: molecular function
Evidence codes: IBA biological aspect of ancestor; IEA electronic annotation

Catalysis of the activation of the small ubiquitin-related modifier FAT10, through the formation of an ATP-dependent high-energy thiolester bond.

Genes annotated directly (1):
- uba6 (ubiquitin like modifier activating enzyme 6): enables, IBA; IEA

Identifier: GO:0019780
Parent terms: is a ubiquitin-like modifier activating enzyme activity
